DACH2 (Homo sapiens): relations recorded in curated interaction databases

DACH2 interacts with ATP6V1G1 (IntAct/BioGRID) [PMID 30021884]; CD2AP (IntAct/BioGRID) [PMID 28514442, 33961781]; CFTR (IntAct) [PMID 35156780]; DACH1 (IntAct/BioGRID) [PMID 28514442, 33961781]; DDX39A (BioGRID) [PMID 32393512]; GYG2 (IntAct/BioGRID) [PMID 28514442, 33961781]; HNF4A (BIND) [PMID 14988562]; IRF9 (IntAct/BioGRID) [PMID 20211142]; KAT2B (HPRD) [PMID 16917507]; SALL1 (BioGRID) [PMID 34795231]; TRIM26 (IntAct/BioGRID) [PMID 28514442, 33961781]; TRIM44 (IntAct/BioGRID) [PMID 28514442, 33961781]; TSC1 (IntAct/BioGRID) [PMID 21653829].